Organism: Homo sapiens
Source: Human Phenotype Ontology gene annotations

Genes with this phenotype in their diseases (8):
- CLCN5 (Cl-/H+ antiporter 5): X-linked recessive hypophosphatemic rickets (OMIM:300554); Dent disease type 1 (OMIM:300009)
- DMP1 (dentin matrix acidic phosphoprotein 1): Autosomal recessive hypophosphatemic rickets (ORPHA:289176, very frequent)
- CYP2R1 (cytochrome P450 family 2 subfamily R member 1): vitamin D hydroxylation-deficient rickets, type 1B (OMIM:600081); Hypocalcemic vitamin D-dependent rickets (ORPHA:289157, very frequent)
- SLC34A3 (solute carrier family 34 member 3): hereditary hypophosphatemic rickets with hypercalciuria (OMIM:241530)
- VDR (vitamin D receptor): vitamin D-dependent rickets, type 2A (OMIM:277440)
- AIFM1 (apoptosis inducing factor mitochondria associated 1): Leukoencephalopathy-spondyloepimetaphyseal dysplasia syndrome (ORPHA:83629, frequent)
- ENPP1 (ectonucleotide pyrophosphatase/phosphodiesterase 1): Autosomal recessive hypophosphatemic rickets (ORPHA:289176, very frequent)
- CYP27B1 (cytochrome P450 family 27 subfamily B member 1): vitamin D-dependent rickets, type 1A (OMIM:264700); Hypocalcemic vitamin D-dependent rickets (ORPHA:289157, very frequent)

Phenotype: Enlargement of the wrists
Identifier: HP:0003020
Parent terms: is a Abnormal wrist morphology
